Arterial cells, Lung
Homo sapiens, singleCellBase

Papers: An Integrated Gene Expression Landscape Profiling Approach to Identify Lung Tumor Endothelial cells Heterogeneity and Angiogenic Candidates
Tissue: Lung

Markers, PMID 31935371 (1):
- GJA5 (gap junction protein alpha 5)
